Gene list: QKI
Species: Homo sapiens
Database: Harmonizome dataset Pathway Commons Protein-Protein Interactions
Description: QKI, KH domain containing, RNA binding. The protein encoded by this gene is an RNA-binding protein that regulates pre-mRNA splicing, export of mRNAs from the nucleus, protein translation, and mRNA stability. The encoded protein is involved in myelinization and oligodendrocyte differentiation and may play a role in schizophrenia. Multiple transcript variants encoding different isoforms have been found for this gene. [provided by RefSeq, Jul 2014] (NCBI Entrez Gene Database, 9444)
Link: http://www.ncbi.nlm.nih.gov/gene/9444
Set type: interacting protein
Association: protein-protein associations from low-throughput or high-throughput protein-protein interaction data
Measurement: association by data aggregation

Genes (867):
A1CF, AARS1, ABCE1, ABCF1, ACACA, ACAT1, ACLY, ACO2, ACOT13, ACP1, ACSM3, ACTBL2, ACTC1, ACTN4, ACTR2, ACTR3, ADAMTSL4, AFDN, AHNAK, AIMP2, AK2, AKR1C1, AKR7A2, ALDH18A1, ALDH1B1,
ALDOA, ALYREF, ANKHD1, ANKRD17, ANP32B, ANXA1, ANXA2, AP2A1, AP2A2, AP2B1, AP2M1, AP2S1, APOBEC3C, APOE, APP, APRT, ARCN1, ARF5, ARF6, ARHGEF1, ARL2, ARPC3, ARPC4, ATAD3A, ATP5F1A,
ATP5F1B, ATP5F1C, ATP5ME, ATP6V1B2, ATXN1, ATXN2L, BAG2, BAG6, BLVRB, BMP2K, BOLA2, BROX, BUB3, BYSL, BZW2, C19orf53, C1QBP, CACYBP, CAD, CAND1, CAP1, CAPN1, CAPNS1, CAPRIN1, CAPZA1,
CAPZB, CARM1, CBL, CBX3, CCAR1, CCT2, CCT3, CCT4, CCT5, CCT6A, CCT7, CCT8, CD2AP, CDK1, CDV3, CELF2, CFL1, CHCHD3, CHD4, CHMP2A, CHMP4B, CIRBP, CKAP5, CLIC1, CLIC2,
CLIC5, CLNS1A, CLPB, CLTA, CLTB, CLTC, CNBP, CNN2, CNOT1, COASY, COMT, COPA, COPB1, COPE, CORO1B, CORO1C, CPNE1, CPSF1, CPSF6, CPSF7, CRKL, CRYZ, CSDE1, CSE1L, CSNK1A1,
CSNK2A1, CSNK2B, CTSD, CTSH, CWF19L1, CYCS, DAB2, DARS1, DAZ1, DAZ4, DAZAP1, DBN1, DCXR, DDOST, DDX1, DDX17, DDX18, DDX21, DDX39B, DDX3X, DDX42, DDX47, DDX5, DDX6, DECR1,
DECR2, DEPP1, DHRS2, DHX15, DHX16, DHX30, DHX37, DHX9, DIAPH1, DIMT1, DLD, DNAJB1, DNAJC7, DNM2, DNMT1, DRG1, DUS3L, DYNC1H1, EBNA1BP2, ECPAS, EDC4, EEF1B2, EEF1D, EEF2, EFTUD2,
EHHADH, EIF2S1, EIF2S3, EIF3A, EIF3B, EIF3C, EIF3D, EIF3E, EIF3F, EIF3I, EIF3K, EIF3L, EIF4A1, EIF4A3, EIF4E, EIF4G1, EIF4G2, EIF4H, EIF5, EIF5B, ELAVL1, EMD, EMG1, ENO1, EPB41,
EPN1, EPRS1, EPS15, EPS15L1, ERI1, ERLIN1, ERLIN2, ESD, ESYT1, ESYT2, ETF1, EXOSC4, EXOSC6, FARSB, FASN, FAU, FBL, FDFT1, FEN1, FERMT3, FKBP4, FLNA, FLNB, FLNC, FLOT1,
FLOT2, FN1, FSCN1, FUBP1, FUBP3, FUS, G3BP1, G3BP2, G6PD, GALE, GALK1, GANAB, GAPDH, GAR1, GART, GCN1, GDI2, GEMIN2, GEMIN5, GLRX3, GLUD1, GMPS, GNAI3, GNB1L, GOLGA7,
GP1BB, GRB2, GSTK1, GSTO1, GSTP1, GTF2B, GTPBP4, H1-10, H1-4, H1-5, H2AC1, H2AZ2, H2BC11, H2BC12L, H2BC13, H3-4, H4C6, HADHA, HBA2, HBE1, HBG1, HBG2, HBZ, HCLS1, HDAC1,
HDLBP, HEATR1, HIP1, HIP1R, HK2, HMGA1, HMGB1, HMGB2, HNRNPA0, HNRNPA1, HNRNPA2B1, HNRNPA3, HNRNPAB, HNRNPC, HNRNPD, HNRNPDL, HNRNPF, HNRNPH1, HNRNPH2, HNRNPH3, HNRNPK, HNRNPL, HNRNPLL, HNRNPM, HNRNPR,
HNRNPU, HP1BP3, HSCB, HSD17B10, HSD17B8, HSDL2, HSP90AA1, HSP90AB1, HSPA1B, HSPA5, HSPA8, HSPA9, HSPB1, HSPD1, HSPE1, HSPG2, IARS1, IDI1, IGF2BP1, IGF2BP2, IGF2BP3, IGF2R, IGHG1, IL7R, ILF2,
ILF3, ILK, IMMT, IMPDH2, INPPL1, IPO4, IPO5, IPO7, IQGAP1, IST1, ISY1, ITGA4, ITGA5, ITGAV, ITGB1, ITSN2, KANK2, KARS1, KHDRBS1, KHSRP, KIDINS220, KIF2C, KPNA2, KPNB1, KRT1,
KRT10, KRT16, KRT18, KRT19, KRT2, KRT31, KRT5, KRT6A, KRT8, KRT9, LARP1, LARS1, LASP1, LCP1, LDHA, LDHB, LGALS1, LIN28B, LMNA, LMNB1, LONP1, LRBA, LRPPRC, LRRC59, LSM1,
LSM12, LSM2, LSM3, LSM4, LSM6, LSM7, LYPLA1, LYPLA2, LYZ, MACF1, MACROD1, MACROH2A1, MAP4, MAPK1, MAPRE1, MARK2, MARS1, MATR3, MBNL1, MCM2, MCM3, MCM4, MCM5, MCM6, MCM7,
MDH2, MDN1, MED1, MED10, MED12, MED13, MED14, MED15, MED16, MED17, MED23, MED24, MED25, MED26, MED27, MED29, MED31, MED4, MEMO1, MIF, MPP1, MRPL13, MRPL19, MRPL43, MRPS23,
MRPS28, MRPS34, MRPS6, MRTO4, MSI2, MSN, MTHFD1, MTREX, MYBBP1A, MYH10, MYH9, MYL12B, MYL4, MYL6, MYO18A, NAA15, NAA38, NACA, NAPA, NAPG, NARS1, NAT10, NCBP1, NDUFA2, NDUFA5,
NDUFA7, NDUFA9, NDUFS1, NDUFS3, NDUFV2, NECAP2, NHP2, NME4, NONO, NOP56, NOP58, NPM1, NQO1, NSUN2, NTPCR, NUCLEOLIN, NUDC, NUDT21, NUP155, NUP188, NUP205, NUP210, NUP214, NUP93, NXF1,
OLA1, PA2G4, PABPC1, PABPC4, PABPN1, PAFAH1B2, PAFAH1B3, PAICS, PARP1, PCBP1, PCBP2, PCBP3, PCBP4, PCM1, PCMT1, PCNA, PDAP1, PDCD10, PDCD5, PDCD6, PDCD6IP, PDHA1, PDHB, PDIA6, PDLIM5,
PECR, PELP1, PES1, PFDN2, PFKL, PFKP, PFN1, PGAM5, PGK1, PHB1, PHB2, PHF5A, PHGDH, PI4KA, PICALM, PIK3R2, PIN1, PKM, PLEC, PMVK, PNP, POLDIP3, POLR1C, POLR2A, POLR2C,
POLR2E, POLR3A, POLR3C, POLRMT, PPA1, PPIA, PPID, PPIH, PPIL1, PPP1CA, PPP1CB, PPP1CC, PPP2CA, PPP2R1A, PPT1, PRDX1, PRDX2, PRDX3, PRDX6, PRKCB, PRKDC, PRMT1, PRMT5, PRPF19, PRPF3,
PRPF4, PRPF8, PRPS2, PRRC2C, PSMA1, PSMA2, PSMA4, PSMA5, PSMA6, PSMA7, PSMB1, PSMB2, PSMB3, PSMB5, PSMC5, PSMC6, PSMD11, PSMD12, PSMD13, PSMD2, PSMD3, PSMD9, PSME3, PSMF1, PSMG1,
PSMG2, PSPC1, PTBP1, PTBP2, PTGES3, PTPN11, PTPN23, PTRH2, PUF60, PUM1, PYCR1, QARS, RAB10, RAB11B, RAB35, RAB5C, RAB7A, RAC1, RAC2, RACK1, RAE1, RALY, RAN, RANBP1, RAP1B,
RAP2B, RARS1, RAVER1, RBBP4, RBFOX1, RBFOX2, RBM12, RBM14, RBM23, RBM3, RBM39, RBM4, RBM42, RBMX, RBPMS, RCC1, RCC2, RFC4, RNF138, RNH1, RNMT, RPA1, RPA2, RPL10, RPL10A,
RPL11, RPL12, RPL13, RPL13A, RPL14, RPL15, RPL17, RPL18, RPL18A, RPL19, RPL21, RPL22, RPL23, RPL23A, RPL24, RPL26, RPL26L1, RPL27A, RPL28, RPL29, RPL3, RPL30, RPL31, RPL32, RPL35,
RPL36, RPL38, RPL4, RPL5, RPL6, RPL7, RPL7A, RPL8, RPLP0, RPLP2, RPN1, RPS10, RPS11, RPS13, RPS14, RPS15, RPS15A, RPS16, RPS18, RPS19, RPS2, RPS20, RPS21, RPS23, RPS24,
RPS25, RPS26, RPS27, RPS28, RPS3, RPS3A, RPS4X, RPS4Y1, RPS4Y2, RPS5, RPS6, RPS7, RPS9, RPSA, RSL1D1, RSU1, RTCA, RTCB, RTRAF, RUVBL2, S100A7, S100A8, SAR1A, SAR1B, SARS1,
SART3, SCAP, SCRIB, SDCBP, SDHA, SDHB, SEC22B, SEC23B, SEC24C, SEC31A, SEC61B, SEPTIN2, SEPTIN7, SEPTIN9, SERF2, SET, SF1, SF3A1, SF3A3, SF3B1, SF3B2, SF3B3, SFPQ, SIPA1, SLC25A1,
SLC25A5, SLC2A1, SLC3A2, SLIRP, SMAP2, SMARCA4, SMARCA5, SMCHD1, SNAP23, SND1, SNRNP200, SNRNP70, SNRPA, SNRPB, SNRPD1, SNRPD2, SNRPD3, SNRPE, SNRPF, SNU13, SNX3, SPTBN1, SRI, SRM, SRP14,
SRP9, SRSF1, SRSF3, SRSF6, SRSF7, SRSF9, SS18L1, SSB, SSBP1, SSRP1, ST13, STAT5B, STIP1, STMN1, STOM, STON2, STRAP, STX4, STXBP3, SUB1, SUPT5H, SYK, SYNCRIP, SYNE1, TAGLN2,
TARDBP, TARS1, TBC1D15, TCERG1, TCP1, TFAM, TFRC, TGM2, THAP1, TIA1, TIAL1, TIMM8A, TK1, TKT, TLN1, TMPO, TNPO1, TOMM34, TOP1, TOP2A, TPM3, TPR, TRA2A, TRA2B, TRAP1,
TRIM25, TRMT6, TRMT61A, TSLIG2, TSLIG3A, TSLIG3B, TTC9C, TTLL12, TUBB, TUBB4B, TUBB6, TUFM, TXN, TYMS, U2AF1, U2AF2, UBAP2L, UBC, UBE2L3, UBE2M, UBE2N, UBE2NL, UBL5, UBR4, UCK2,
UPF1, USH1C, USP10, USP15, USP30, USP39, UTP18, VAMP8, VAPA, VARS1, VASP, VCAM1, VCL, VCP, VDAC1, VDAC2, VIM, VPS26A, VPS28, VPS35, VTA1, WDR36, WDR77, XPO1, XPO5,
XRCC5, XRCC6, XRN2, YARS1, YBX1, YBX3, YES1, YTHDF2, YWHAB, YWHAE, YWHAG, YWHAH, YWHAQ, YWHAZ, ZC3HAV1, ZW10, ZYX
